Organism: Homo sapiens
Source: Harmonizome dataset DISEASES Experimental Gene-Disease Association Evidence Scores
Set type: disease
Association: gene-disease associations by integrating evidence from experimental studies
Measurement: genetic association by data aggregation from genome-wide association and other genetic association studies

Genes (462):
PSCA, SNX20, HLA-C, CCL7, IL27, MUC19, RNASET2, NAB1, CARD9, CDC37, RET, SUCNR1, NR5A2, APEH, CSGALNACT2, TNFAIP3, KSR1, RASGEF1A, CUX2, ATF6B, SP140, IFNG, UBE2L3, TNXB, IFNGR2,
PRM1, RORC, EMSY, PPM1G, ADCY3, GFRA1, TSPAN14, BNIP1, FUT2, RSBN1, STAT3, FEN1, FOSL2, AMZ1, AMT, GNA12, IKZF1, THEMIS, ZGPAT, UBAC2, GPR183, THADA, GPR65, DENND1B, TNFSF15,
NXPE1, CD40, TRAF3IP2, LACC1, PLCL1, SPIB, EPO, EXOC3L4, BLTP1, INTS11, TUBD1, CD6, CEP43, ZNF831, TYK2, BANK1, IL18RAP, FCGR2A, CLEC16A, IL1R1, CXCR5, CPEB4, TNFRSF14, MANBA, SACS,
PNKD, NFKB1, TMBIM1, ANKRD55, PTOV1, DAP, MAMSTR, IL12RB2, PUS10, PLCG2, PIK3C2B, SORCS2, CAPSL, AASDHPPT, RAD51B, CLN3, RNF186, TMEM258, NOTCH2, KIR3DL1, KIR2DS4, GCKR, ZPBP2, ICOSLG, RIT1,
MAP3K8, FCAR, IL23R, KPNA7, CRTC3, ABO, PNPLA3, LSP1, ERAP2, CXCR2, ZNF365, ZNF429, HLA-G, TAGAP, BACH2, PPP5C, RPS6KA4, VEGFA, FIBP, TNPO3, LRRK2, HINT1, SLMAP, SLC7A10, NOD2,
RSPO3, AKAP11, CRADD, PRDX5, TMEM174, ITGAL, TM9SF4, PLAU, LPXN, C10orf55, CDKAL1, DNMT3A, CEP72, PRKCB, TRAM2, RPL3, MERTK, DNMT3B, PTGER4, CTIF, ITLN1, PTGIR, MTMR3, TNFSF8, ATXN2L,
NDFIP1, NUP153, SLC39A11, ACSL6, HORMAD2, IKZF3, TNFRSF1A, TIMMDC1, PRXL2B, GIPC2, TSLP, CCL25, IL2RA, MST1, JAZF1, CYLD, AUH, RASGRP1, CD226, PARK7, SPMIP7, GLT6D1, ZMIZ1, FBLN2, SBNO2,
TMEM17, HLA-DPB1, PER3, NXN, OTUD3, HDAC7, SLC43A3, TUBGCP4, IPMK, ELF1, RNF7, LYZL2, TEX9, TSPAN18, NKX2-3, C1orf141, OSGIN2, IL10, PTPN22, PRDM1, DUSP16, MAML2, SFMBT1, WNT2, AK5,
NRG1, NKD1, FAP, TMEM135, PHACTR2, IRF5, HOXA13, EIF6, SULT1A1, SLCO6A1, POU2AF1, PLCL2, RGS14, HLA-DQA2, SLAIN2, PTGER3, AJAP1, SPRED2, SBSPON, SLC35D1, PTPN2, ZFP90, EP300, GSDMB, RGS18,
TCF4, SKAP2, CXCL5, HHEX, HERPUD2, CDH3, ELMO1, BCL2L11, SEMA3D, IL7R, LSM4, PTPN1, ATG16L1, ABCG2, FBXO9, EIF4E, RPS6KA2, SLC26A3, GLT8D2, SIK3, P4HA2, WNT4, TRIB2, CARINH, ABHD1,
PTMAP5, COL13A1, CDKN3, TNFSF18, GPR35, PSMB10, KIF21B, IL17REL, ZNF767P, PHOX2B, NUP42, SLC22A4, IL26, MRGPRX4, EDNRA, NOTCH4, HMHB1, HLA-DRB1, WDR36, TCTA, IL3, ADAMTS3, ZNF300, IRGM, CUL2,
FCHSD2, NPY, LYRM4, EPHX2, HLA-DQA1, NICN1, RHOA, SMAD3, ATPSCKMT, SPSB1, NELL1, TULP1, BCAS3, BSN, NDRG4, TCF21, SAMM50, ATXN7L1, DDX60L, AQP12B, CAMK1G, MPZL2, WSB1, POU5F1, FDFT1,
C2CD3, AKR1B1, SCAMP3, ADGRE1, FBXL20, CRACR2A, PRRT1, ADAD1, EHBP1L1, PROM1, HABP2, INAVA, SLC22A23, USP4, F11, DAG1, TAFA1, SLC36A4, PRIM2, UTS2, TXNL4A, PZP, CSF2, ZNF98, PLPPR5,
STAT4, GRK5, RAB32, KRT8P12, SHROOM3, JAK2, DLD, INSL4, BOC, LINC02914, LZTS1, IRF1, SIDT1, HLA-A, HNRNPA3, NT5DC1, TACC2, YWHAZ, CCL2, PHTF2, FARP1, UBL3, HDAC9, RWDD3, TSKU,
STAT6, EDN3, TMEM170A, MRPS22, DIRAS2, LPAR3, ABCB5, SGK1, RBM26, CIITA, SLC9A9, EXOC2, HS3ST1, MYH13, NFIL3, RSPO2, HERC2, TNFRSF6B, NFASC, AIF1, HUS1, SVIL, ELF4, B4GALNT1, EEA1,
GJB2, PCDH9, MMP16, ACBD3, DYM, ALDH8A1, CDC42SE2, ANKRD12, CCNY, DNAI4, GNG4, UST, CELF5, FZD1, CTNNA3, IL17D, ABRA, BPIFB4, ST8SIA1, MKX, CARD8, KRT8P11, ZP2, CHST9, SATB2,
YIPF1, ABLIM1, WWOX, SLC25A10, BATF, TGFBR2, MAP3K7CL, HLA-DOB, CD28, TMEM47, ERICH5, CLK3, MIER1, IL19, NEDD4L, RAPGEF6, IQCB1, TET2, TEX36, FOXP2, CACNA2D1, DNAJC13, SH3BP4, DSG1, SEL1L3,
SNAPC4, FBXL17, SCN9A, ZNF804B, MACROD2, SETBP1, LAMB1, SNTB1, CAVIN1, MUSK, MYO16, ARID3B, COQ8A, GPC5, GRP, APBB2, ARPC2, IL12B, CCDC68, MPPED2, BCKDHB, CDH2, MTMR4, ADARB2, CDH13,
RUNX3, TRIM27, FAM234B, ISL1, CALCOCO1, ADAMTS20, SLC46A3, BMPER, NRG3, LIN7A, CIBAR2, NOTCH1

Gene list: gastrointestinal system disease
A disease of anatomical entity that is located_in the gastrointestinal tract. (Human Disease Ontology, DOID_77)
